HMGXB4 (Homo sapiens): relations recorded in curated interaction databases

HMGXB4 interacts with AKAP17A (IntAct/BioGRID) [PMID 32296183]; AKAP8 (DIP) [PMID 23995757]; ARAP1 (IntAct/BioGRID) [PMID 26496610]; ARID4B (BioGRID) [PMID 24981860]; ASH2L (DIP) [PMID 23995757]; BCL11A (BioGRID) [PMID 24981860]; BPTF (DIP/BioGRID) [PMID 22939629, 23995757, 24981860, 35831314]; BRD2 (BioGRID) [PMID 31753913]; BRD3 (BioGRID) [PMID 30554943, 31753913]; BRD4 (BioGRID) [PMID 30554943]; BRMS1L (BioGRID) [PMID 24981860]; C17orf49 (DIP/BioGRID) [PMID 20850016, 23508102, 23995757, 24981860, 33961781]; CBX3 (BioGRID) [PMID 34079125]; CCHCR1 (IntAct) [PMID 32296183]; CDK2AP1 (BioGRID) [PMID 24981860]; CENPA (BioGRID) [PMID 34079125]; CHAF1A (BioGRID) [PMID 24981860]; CHAF1B (BioGRID) [PMID 24981860]; CHD3 (BioGRID) [PMID 24981860]; CHD4 (BioGRID) [PMID 24981860]; CHD5 (BioGRID) [PMID 24981860]; CNTROB (IntAct/BioGRID) [PMID 26496610]; CREBBP (BioGRID) [PMID 28680062]; CXXC1 (DIP) [PMID 23995757]; DNAJC24 (BioGRID) [PMID 26496610].
HMGXB4 interacts with DPF2 (BioGRID) [PMID 28533407]; DPY30 (IntAct/DIP) [PMID 23995757]; EED (BioGRID) [PMID 24981860]; ENKD1 (IntAct) [PMID 32296183]; EPM2A (BioGRID) [PMID 26493215]; ESR1 (IntAct/BioGRID) [PMID 31527615]; EZH2 (BioGRID) [PMID 24981860]; FOXK2 (IntAct/BioGRID) [PMID 25609649]; GATAD1 (BioGRID) [PMID 24981860]; GATAD2A (BioGRID) [PMID 24981860]; GATAD2B (BioGRID) [PMID 24981860]; H2AZ1 (BioGRID) [PMID 28242625, 35271311]; H2BC10 (BioGRID) [PMID 34079125]; H2BC21 (BioGRID) [PMID 35271311]; H2BC4 (BioGRID) [PMID 34079125]; H2BC6 (BioGRID) [PMID 34079125]; H2BC7 (BioGRID) [PMID 34079125]; H2BC8 (BioGRID) [PMID 34079125]; H3-3A (BioGRID) [PMID 36089195]; H3-3B (BioGRID) [PMID 36089195]; H3-4 (BioGRID) [PMID 20850016]; H3C1 (IntAct/BioGRID) [PMID 29568061, 36089195]; H3C10 (IntAct/BioGRID) [PMID 29568061, 36089195]; H3C11 (IntAct/BioGRID) [PMID 29568061, 36089195]; H3C12 (IntAct/BioGRID) [PMID 29568061, 36089195].
HMGXB4 interacts with H3C2 (IntAct/BioGRID) [PMID 29568061, 36089195]; H3C3 (IntAct/BioGRID) [PMID 29568061, 36089195]; H3C4 (IntAct/BioGRID) [PMID 29568061, 36089195]; H3C6 (IntAct/BioGRID) [PMID 29568061, 36089195]; H3C7 (IntAct/BioGRID) [PMID 29568061, 36089195]; H3C8 (IntAct/BioGRID) [PMID 29568061, 36089195]; H4C1 (BioGRID) [PMID 30804502]; H4C11 (BioGRID) [PMID 30804502]; H4C12 (BioGRID) [PMID 30804502]; H4C13 (BioGRID) [PMID 30804502]; H4C14 (BioGRID) [PMID 30804502]; H4C15 (BioGRID) [PMID 30804502]; H4C16 (BioGRID) [PMID 30804502]; H4C2 (BioGRID) [PMID 30804502]; H4C3 (BioGRID) [PMID 30804502]; H4C4 (BioGRID) [PMID 30804502]; H4C5 (BioGRID) [PMID 30804502]; H4C6 (BioGRID) [PMID 30804502]; H4C8 (BioGRID) [PMID 30804502]; H4C9 (BioGRID) [PMID 30804502]; HABP4 (BioGRID/HPRD) [PMID 16455055]; HAT1 (BioGRID) [PMID 24981860]; HCFC1 (DIP) [PMID 23995757]; HJURP (BioGRID) [PMID 24981860]; HSP90B1 (IntAct/BioGRID) [PMID 30021884].
HMGXB4 interacts with INO80B (IntAct/BioGRID) [PMID 32296183]; JMJD6 (IntAct/BioGRID) [PMID 23455924]; KIF22 (IntAct/BioGRID) [PMID 26496610]; KIFAP3 (IntAct/BioGRID) [PMID 26496610]; KMT2B (DIP) [PMID 23995757]; KPNA1 (BioGRID) [PMID 33961781]; LENG8 (IntAct/BioGRID) [PMID 32296183]; LIN37 (BioGRID) [PMID 24981860]; LIN52 (BioGRID) [PMID 24981860]; LIN9 (BioGRID) [PMID 24981860]; LLGL2 (IntAct/BioGRID) [PMID 26496610]; LNX1 (HPRD) [PMID 11922143]; MAGEA3 (BioGRID) [PMID 33961781]; MBD2 (BioGRID) [PMID 24981860]; MBD3 (BioGRID) [PMID 24981860]; MTA1 (BioGRID) [PMID 24981860]; MTA2 (DIP/BioGRID) [PMID 23995757, 24981860]; MTA3 (BioGRID) [PMID 24981860]; MTF2 (BioGRID) [PMID 24981860]; MX1 (BioGRID) [PMID 25447205]; MYBL2 (BioGRID) [PMID 24981860]; MYCN (BioGRID) [PMID 35013218]; NCOR1 (BioGRID) [PMID 22939629]; NKAPD1 (IntAct/BioGRID) [PMID 32296183]; NR1H2 (IntAct/BioGRID) [PMID 21900206].
HMGXB4 interacts with NUMB (HPRD) [PMID 11922143]; PHF1 (BioGRID) [PMID 24981860]; PHF12 (BioGRID) [PMID 24981860]; PIAS2 (IntAct/BioGRID) [PMID 32296183]; PML (IntAct/BioGRID) [PMID 26496610]; PWWP2A (BioGRID) [PMID 24981860]; RABGAP1L (IntAct/BioGRID) [PMID 26496610]; RAD51 (IntAct/BioGRID) [PMID 26496610]; RBBP4 (IntAct/DIP/BioGRID) [PMID 22939629, 23995757, 24981860, 33961781, 35831314]; RBBP5 (DIP) [PMID 23995757]; RICTOR (BioGRID) [PMID 35973513]; RRAS (IntAct/BioGRID) [PMID 26496610]; SAP130 (BioGRID) [PMID 24981860]; SAP30 (BioGRID) [PMID 24981860]; SATB2 (DIP) [PMID 23995757]; SHPRH (BioGRID) [PMID 24981860]; SIN3A (BioGRID) [PMID 24981860]; SIN3B (BioGRID) [PMID 24981860]; SMARCA1 (DIP/BioGRID) [PMID 23995757, 24981860, 35271311]; SMARCA5 (DIP/BioGRID) [PMID 23995757, 24981860, 35271311, 35831314]; SMARCE1 (BioGRID) [PMID 22939629]; SRPK2 (BioGRID) [PMID 26167880]; SSRP1 (BioGRID) [PMID 35271311]; STAC3 (IntAct/BioGRID) [PMID 32296183]; STRBP (IntAct/BioGRID) [PMID 32296183].
HMGXB4 interacts with SUDS3 (BioGRID) [PMID 24981860]; SUMO2 (BioGRID) [PMID 32786267]; SUZ12 (BioGRID) [PMID 24981860]; SYNCRIP (IntAct/BioGRID) [PMID 26496610]; TBCA (IntAct/BioGRID) [PMID 26496610]; TENT5B (IntAct/BioGRID) [PMID 32296183]; TERF2IP (BioGRID) [PMID 34079125]; TNNT1 (IntAct/BioGRID) [PMID 21900206]; TSC22D1 (IntAct/BioGRID) [PMID 21900206]; TSPYL2 (IntAct/BioGRID) [PMID 32296183]; UBE2I (BioGRID) [PMID 32296183]; UBL5 (IntAct/BioGRID) [PMID 32296183]; UBR5 (BioGRID) [PMID 31365120]; UROD (IntAct/BioGRID) [PMID 21900206]; WDR5 (DIP) [PMID 23995757]; YY1 (IntAct/BioGRID) [PMID 35140242]; ZCCHC10 (IntAct/BioGRID) [PMID 32296183]; ZNF219 (BioGRID) [PMID 24981860]; ZNF296 (BioGRID) [PMID 24981860]; ZNF330 (BioGRID) [PMID 34079125]; ZNF462 (DIP) [PMID 23995757]; ZNF512B (BioGRID) [PMID 24981860]; ZRANB1 (BioGRID) [PMID 35944360].